microRNA set: iron ion binding (GO:0005506)
Species: Homo sapiens
Database: miEAA, GO Annotations indirect mature

microRNAs (532):
hsa-miR-4768-5p, hsa-miR-29b-3p, hsa-miR-4483, hsa-miR-651-3p, hsa-miR-499b-5p, hsa-miR-197-3p, hsa-miR-6515-3p, hsa-miR-8485, hsa-miR-6794-3p, hsa-miR-26b-5p, hsa-miR-6803-3p, hsa-miR-6808-5p, hsa-miR-335-5p, hsa-miR-190a-3p, hsa-miR-3606-3p, hsa-miR-4674, hsa-miR-3671, hsa-miR-4740-5p, hsa-miR-4673, hsa-miR-2681-5p, hsa-miR-20a-5p, hsa-miR-656-3p, hsa-miR-5011-5p, hsa-miR-624-3p, hsa-miR-6828-3p,
hsa-miR-302e, hsa-miR-4666a-3p, hsa-miR-4496, hsa-miR-4767, hsa-miR-1284, hsa-miR-330-5p, hsa-miR-6875-3p, hsa-miR-6801-3p, hsa-miR-548v, hsa-miR-5187-5p, hsa-miR-103b, hsa-miR-6721-5p, hsa-miR-4757-5p, hsa-miR-3124-3p, hsa-miR-149-3p, hsa-miR-4797-5p, hsa-miR-6501-3p, hsa-miR-4728-5p, hsa-miR-181a-5p, hsa-miR-3136-5p, hsa-miR-3148, hsa-miR-188-3p, hsa-miR-548d-3p, hsa-miR-665, hsa-miR-92a-3p,
hsa-miR-7155-5p, hsa-miR-324-5p, hsa-miR-6504-3p, hsa-miR-5590-3p, hsa-miR-3145-3p, hsa-miR-6825-5p, hsa-miR-3180-3p, hsa-miR-6785-5p, hsa-miR-550a-5p, hsa-miR-3065-5p, hsa-miR-3177-5p, hsa-miR-6859-5p, hsa-miR-6856-5p, hsa-miR-3686, hsa-miR-4789-5p, hsa-miR-3190-3p, hsa-miR-6745, hsa-miR-6776-5p, hsa-miR-3659, hsa-miR-645, hsa-miR-4801, hsa-miR-6882-3p, hsa-miR-495-5p, hsa-miR-6884-3p, hsa-miR-605-5p,
hsa-miR-4778-5p, hsa-miR-4502, hsa-miR-6756-5p, hsa-miR-6888-5p, hsa-miR-498-5p, hsa-miR-3127-3p, hsa-miR-6742-3p, hsa-miR-520e-3p, hsa-miR-302a-3p, hsa-miR-500b-3p, hsa-miR-646, hsa-miR-548ah-3p, hsa-miR-577, hsa-miR-4739, hsa-miR-4668-5p, hsa-miR-410-5p, hsa-miR-6071, hsa-miR-514a-5p, hsa-miR-583, hsa-miR-764, hsa-miR-505-3p, hsa-miR-6793-3p, hsa-miR-300, hsa-miR-875-5p, hsa-miR-1976,
hsa-miR-214-3p, hsa-miR-3661, hsa-miR-302c-3p, hsa-miR-1207-5p, hsa-miR-7853-5p, hsa-miR-1286, hsa-miR-6778-3p, hsa-miR-155-5p, hsa-miR-382-5p, hsa-miR-3690, hsa-miR-4638-3p, hsa-miR-101-3p, hsa-miR-454-3p, hsa-miR-1224-3p, hsa-miR-3173-3p, hsa-miR-299-3p, hsa-miR-5002-3p, hsa-let-7e-5p, hsa-miR-3680-5p, hsa-miR-6795-3p, hsa-miR-493-5p, hsa-miR-3140-3p, hsa-miR-95-5p, hsa-miR-513c-3p, hsa-let-7a-5p,
hsa-miR-19b-3p, hsa-miR-4276, hsa-miR-122-5p, hsa-miR-326, hsa-miR-302b-3p, hsa-miR-1179, hsa-miR-3144-3p, hsa-miR-4795-5p, hsa-miR-130b-3p, hsa-miR-634, hsa-miR-944, hsa-miR-1277-5p, hsa-miR-6722-3p, hsa-miR-1279, hsa-miR-186-3p, hsa-miR-873-5p, hsa-miR-5007-3p, hsa-miR-331-3p, hsa-miR-627-5p, hsa-miR-378a-5p, hsa-miR-6826-3p, hsa-miR-4437, hsa-miR-5192, hsa-miR-3934-5p, hsa-miR-194-3p,
hsa-miR-21-5p, hsa-miR-3133, hsa-miR-544a, hsa-miR-7157-5p, hsa-miR-6499-3p, hsa-miR-363-5p, hsa-miR-4520-3p, hsa-miR-520b-3p, hsa-miR-4645-5p, hsa-miR-1252-3p, hsa-miR-1249-5p, hsa-miR-6887-3p, hsa-miR-99a-5p, hsa-miR-1288-3p, hsa-miR-548aq-3p, hsa-miR-451b, hsa-miR-6760-5p, hsa-miR-92b-3p, hsa-miR-421, hsa-miR-6790-5p, hsa-miR-6836-3p, hsa-miR-3934-3p, hsa-miR-4660, hsa-miR-520a-3p, hsa-miR-6076,
hsa-miR-6811-3p, hsa-miR-6821-3p, hsa-let-7b-5p, hsa-miR-511-3p, hsa-let-7a-3p, hsa-miR-6740-5p, hsa-miR-203a-3p, hsa-miR-1304-3p, hsa-miR-6873-3p, hsa-miR-4760-3p, hsa-miR-4725-3p, hsa-miR-4713-3p, hsa-miR-5698, hsa-miR-186-5p, hsa-miR-141-3p, hsa-miR-1305, hsa-miR-1252-5p, hsa-miR-625-3p, hsa-miR-3942-5p, hsa-miR-6835-3p, hsa-miR-6878-3p, hsa-miR-3672, hsa-miR-4521, hsa-miR-6771-3p, hsa-miR-6790-3p,
hsa-miR-6845-3p, hsa-miR-6505-3p, hsa-miR-526b-3p, hsa-miR-4644, hsa-miR-4733-5p, hsa-miR-512-3p, hsa-miR-450b-3p, hsa-miR-5584-5p, hsa-miR-134-5p, hsa-miR-596, hsa-miR-6817-3p, hsa-miR-29c-3p, hsa-miR-671-5p, hsa-miR-5680, hsa-miR-936, hsa-miR-16-5p, hsa-miR-6815-3p, hsa-miR-3175, hsa-miR-767-3p, hsa-miR-4263, hsa-miR-30b-5p, hsa-miR-548bb-3p, hsa-miR-328-3p, hsa-miR-4768-3p, hsa-miR-519d-3p,
hsa-miR-548am-3p, hsa-miR-6787-3p, hsa-let-7b-3p, hsa-miR-6833-5p, hsa-miR-181b-5p, hsa-miR-4439, hsa-miR-4680-5p, hsa-miR-4668-3p, hsa-miR-142-3p, hsa-let-7f-1-3p, hsa-miR-744-5p, hsa-miR-4769-3p, hsa-miR-548ag, hsa-miR-7151-3p, hsa-miR-128-3p, hsa-miR-181d-5p, hsa-miR-6883-5p, hsa-miR-4639-3p, hsa-miR-3180, hsa-miR-519c-3p, hsa-miR-4310, hsa-miR-6506-5p, hsa-miR-496, hsa-miR-3129-5p, hsa-miR-6499-5p,
hsa-miR-3125, hsa-miR-4647, hsa-miR-6816-5p, hsa-miR-149-5p, hsa-miR-1827, hsa-miR-8078, hsa-miR-5001-3p, hsa-miR-7114-5p, hsa-miR-520g-3p, hsa-miR-4763-5p, hsa-miR-519a-3p, hsa-miR-3145-5p, hsa-miR-6728-3p, hsa-miR-3191-5p, hsa-miR-1251-3p, hsa-miR-550a-3-5p, hsa-miR-4703-5p, hsa-miR-548ah-5p, hsa-miR-5007-5p, hsa-miR-6730-5p, hsa-miR-1272, hsa-miR-125a-3p, hsa-miR-222-5p, hsa-miR-3960, hsa-miR-2861,
hsa-miR-3121-5p, hsa-miR-199b-3p, hsa-miR-6809-3p, hsa-miR-1269a, hsa-miR-548h-3p, hsa-miR-3160-5p, hsa-miR-6754-3p, hsa-miR-302d-3p, hsa-miR-181c-5p, hsa-miR-210-3p, hsa-miR-6738-3p, hsa-miR-198, hsa-miR-4658, hsa-miR-4790-3p, hsa-miR-2054, hsa-miR-6079, hsa-miR-6893-5p, hsa-miR-203b-5p, hsa-miR-29a-3p, hsa-miR-5571-5p, hsa-miR-3664-5p, hsa-miR-6749-3p, hsa-miR-4468, hsa-miR-4426, hsa-miR-31-3p,
hsa-miR-4731-5p, hsa-miR-548ba, hsa-miR-4712-3p, hsa-miR-6780b-5p, hsa-miR-6718-5p, hsa-miR-323b-5p, hsa-miR-4300, hsa-miR-483-3p, hsa-miR-4756-5p, hsa-miR-3140-5p, hsa-miR-147b-3p, hsa-miR-4495, hsa-miR-497-3p, hsa-miR-3118, hsa-miR-4696, hsa-miR-6791-3p, hsa-miR-6748-3p, hsa-miR-3908, hsa-miR-4763-3p, hsa-miR-199a-3p, hsa-miR-139-3p, hsa-miR-24-3p, hsa-miR-6797-5p, hsa-miR-8087, hsa-miR-574-5p,
hsa-miR-6864-3p, hsa-miR-6744-3p, hsa-miR-7-5p, hsa-miR-137-3p, hsa-miR-6797-3p, hsa-miR-1321, hsa-miR-4433a-3p, hsa-miR-5693, hsa-miR-769-3p, hsa-miR-513a-5p, hsa-miR-412-3p, hsa-miR-4722-3p, hsa-miR-520d-3p, hsa-miR-192-5p, hsa-miR-214-5p, hsa-miR-6840-3p, hsa-miR-34a-5p, hsa-miR-520c-3p, hsa-miR-941, hsa-miR-4709-5p, hsa-miR-7705, hsa-miR-106a-5p, hsa-miR-6849-3p, hsa-miR-5589-5p, hsa-miR-6126,
hsa-miR-93-5p, hsa-miR-940, hsa-miR-6837-3p, hsa-miR-4655-3p, hsa-miR-27b-3p, hsa-miR-219b-3p, hsa-miR-6798-5p, hsa-miR-6077, hsa-miR-631, hsa-miR-3613-3p, hsa-miR-6747-3p, hsa-miR-494-5p, hsa-miR-4262, hsa-miR-548z, hsa-miR-5591-5p, hsa-miR-7845-5p, hsa-miR-5004-5p, hsa-miR-4716-3p, hsa-miR-4699-5p, hsa-miR-4727-5p, hsa-miR-4715-3p, hsa-miR-129-5p, hsa-miR-939-5p, hsa-miR-105-5p, hsa-miR-4796-3p,
hsa-miR-3196, hsa-miR-7159-5p, hsa-miR-4511, hsa-miR-3916, hsa-miR-4700-5p, hsa-miR-548ae-3p, hsa-miR-6837-5p, hsa-miR-101-5p, hsa-miR-20b-5p, hsa-miR-106b-5p, hsa-miR-548ac, hsa-miR-7110-3p, hsa-miR-607, hsa-miR-576-5p, hsa-miR-142-5p, hsa-miR-637, hsa-miR-6731-5p, hsa-miR-138-5p, hsa-miR-1293, hsa-miR-6756-3p, hsa-miR-3944-5p, hsa-miR-4432, hsa-miR-6891-5p, hsa-miR-619-5p, hsa-miR-302f,
hsa-miR-6829-3p, hsa-miR-329-3p, hsa-miR-513a-3p, hsa-miR-125b-5p, hsa-miR-18b-5p, hsa-miR-6855-3p, hsa-miR-4515, hsa-miR-4766-3p, hsa-miR-877-5p, hsa-miR-1285-5p, hsa-miR-548c-3p, hsa-miR-150-5p, hsa-miR-548m, hsa-miR-4735-5p, hsa-miR-205-3p, hsa-miR-30d-5p, hsa-miR-4524a-3p, hsa-miR-6810-3p, hsa-miR-19a-3p, hsa-miR-4666a-5p, hsa-miR-6857-3p, hsa-miR-4731-3p, hsa-miR-6740-3p, hsa-miR-558, hsa-miR-3120-3p,
hsa-miR-6509-5p, hsa-miR-381-3p, hsa-miR-3150a-3p, hsa-miR-3941, hsa-miR-499a-5p, hsa-miR-6758-5p, hsa-miR-362-3p, hsa-miR-193b-3p, hsa-miR-610, hsa-miR-4279, hsa-miR-4433b-3p, hsa-miR-6727-3p, hsa-miR-3622b-5p, hsa-miR-98-3p, hsa-miR-5089-5p, hsa-miR-6864-5p, hsa-miR-625-5p, hsa-miR-30a-5p, hsa-miR-17-5p, hsa-miR-10a-5p, hsa-miR-3936, hsa-miR-548aj-3p, hsa-miR-372-3p, hsa-miR-30e-5p, hsa-miR-455-3p,
hsa-miR-211-3p, hsa-miR-552-3p, hsa-miR-133a-3p, hsa-miR-1229-3p, hsa-miR-484, hsa-miR-5579-5p, hsa-miR-4735-3p, hsa-miR-6817-5p, hsa-miR-6777-3p, hsa-miR-4743-3p, hsa-miR-548j-3p, hsa-miR-6833-3p, hsa-miR-888-5p, hsa-miR-638, hsa-miR-520a-5p, hsa-miR-143-5p, hsa-miR-1343-5p, hsa-miR-6726-5p, hsa-miR-6763-5p, hsa-miR-6512-3p, hsa-miR-3188, hsa-miR-1269b, hsa-miR-4513, hsa-miR-18a-5p, hsa-miR-6865-3p,
hsa-miR-1271-3p, hsa-miR-8085, hsa-miR-603, hsa-miR-8055, hsa-miR-642a-5p, hsa-miR-4722-5p, hsa-miR-548e-5p, hsa-miR-548ai, hsa-miR-205-5p, hsa-miR-649, hsa-miR-6514-3p, hsa-miR-6826-5p, hsa-miR-218-5p, hsa-miR-8072, hsa-miR-519b-3p, hsa-miR-539-5p, hsa-miR-30c-5p, hsa-miR-3692-3p, hsa-miR-4667-5p, hsa-miR-4685-5p, hsa-miR-6894-3p, hsa-miR-373-3p, hsa-miR-570-5p, hsa-miR-3609, hsa-miR-4750-5p,
hsa-miR-4789-3p, hsa-miR-1909-3p, hsa-miR-4266, hsa-miR-185-5p, hsa-miR-215-5p, hsa-miR-4306, hsa-miR-4467, hsa-miR-6720-5p, hsa-miR-4539, hsa-miR-606, hsa-miR-6766-5p, hsa-miR-4662b, hsa-miR-942-5p, hsa-miR-920, hsa-miR-520h, hsa-miR-5690, hsa-miR-424-3p, hsa-miR-7113-5p, hsa-miR-8089, hsa-miR-551b-5p, hsa-miR-525-5p, hsa-miR-331-5p, hsa-miR-1260a, hsa-miR-4271, hsa-miR-3646,
hsa-miR-22-3p, hsa-miR-1260b, hsa-miR-7154-3p, hsa-miR-6794-5p, hsa-miR-4280, hsa-miR-548x-3p, hsa-miR-3940-3p
